Organism: Homo sapiens
Source: miEAA, NPInter mature

microRNAs (12):
hsa-miR-1294 hsa-miR-644a hsa-miR-331-3p hsa-miR-147a hsa-miR-202-3p hsa-miR-98-5p hsa-miR-3187-3p hsa-miR-1322 hsa-miR-1257 hsa-miR-4458 hsa-miR-4500 hsa-miR-185-3p

microRNA set: PTPRO
